Gene set: 1-phosphatidylinositol-4-phosphate 3-kinase activity
Species: Homo sapiens
Database: Harmonizome dataset GO Molecular Function Annotations 2023
Description: Catalysis of the reaction: 1-phosphatidyl-1D-myo-inositol 4-phosphate + ATP = 1-phosphatidyl-1D-myo-inositol 3,4-bisphosphate + ADP + 2 H(+). (Gene Ontology, GO_0035005)
Link: http://amigo.geneontology.org/amigo/term/GO:0035005
Set type: molecular function
Association: gene-molecular function associations from curated gene annotations
Measurement: association by literature curation

Genes (7):
- PIK3C2A (phosphatidylinositol-4-phosphate 3-kinase catalytic subunit type 2 alpha)
- PIK3C2B (phosphatidylinositol-4-phosphate 3-kinase catalytic subunit type 2 beta)
- PIK3C2G (phosphatidylinositol-4-phosphate 3-kinase catalytic subunit type 2 gamma)
- PIK3CA (phosphatidylinositol-4,5-bisphosphate 3-kinase catalytic subunit alpha)
- PIK3CB (phosphatidylinositol-4,5-bisphosphate 3-kinase catalytic subunit beta)
- PIK3CD (phosphatidylinositol-4,5-bisphosphate 3-kinase catalytic subunit delta)
- PIK3CG (phosphatidylinositol-4,5-bisphosphate 3-kinase catalytic subunit gamma)
